Organism: Homo sapiens
Source: Harmonizome dataset HuBMAP ASCT+B Annotations
Set type: cell type
Association: gene-cell type associations from curated genetic association studies
Measurement: association by various assays and literature curation

Genes (11):
CD19 CLIC3 CST7 FCGR3A FCGR3B GZMA GZMB KLRB1 KRT20 NCAM1 PRF1

Gene list: Blood_CT2_mature Natural killer
Link: http://purl.obolibrary.org/obo/CL_0000824
